BRMS1L (Homo sapiens): relations recorded in curated interaction databases

BRMS1L interacts with ACTN2 (IntAct/BioGRID) [PMID 25416956, 31515488, 32296183]; AMOTL2 (IntAct/BioGRID) [PMID 25416956, 32296183]; ARID4A (BioGRID) [PMID 33961781]; ARID4B (BioGRID) [PMID 24981860]; BCL11A (BioGRID) [PMID 24981860]; BPTF (BioGRID) [PMID 24981860]; BRMS1 (BioGRID/HPRD) [PMID 15451426]; BRPF3 (BioGRID) [PMID 31753913]; C17orf49 (BioGRID) [PMID 24981860]; CDK2AP1 (BioGRID) [PMID 24981860]; CEP70 (IntAct/BioGRID) [PMID 32296183]; CHAF1A (BioGRID) [PMID 24981860]; CHAF1B (BioGRID) [PMID 24981860]; CHCHD1 (BioGRID) [PMID 32877691]; CHD3 (BioGRID) [PMID 24981860]; CHD4 (BioGRID) [PMID 24981860]; CHD5 (BioGRID) [PMID 24981860]; CIC (BioGRID) [PMID 29844126]; CSNK2A1 (BioGRID) [PMID 35271311]; DAXX (BioGRID) [PMID 33961781]; DDX41 (IntAct/BioGRID) [PMID 28514442]; DEUP1 (IntAct/BioGRID) [PMID 25416956]; DKK2 (BioGRID) [PMID 33961781]; DPY30 (BioGRID) [PMID 24981860]; EED (BioGRID) [PMID 24981860].
BRMS1L interacts with ELF1 (IntAct/BioGRID) [PMID 35140242]; ELF2 (IntAct/BioGRID) [PMID 35140242]; ELK3 (IntAct/BioGRID) [PMID 35140242]; EN1 (IntAct/BioGRID) [PMID 35140242]; EXOC5 (IntAct/BioGRID) [PMID 25416956]; EZH2 (BioGRID) [PMID 24981860, 27634302]; FEV (IntAct/BioGRID) [PMID 35140242]; FGFR3 (IntAct) [PMID 32814053]; FHL2 (BioGRID) [PMID 33961781]; FOXK1 (IntAct/BioGRID) [PMID 25609649]; FOXK2 (IntAct/BioGRID) [PMID 25609649]; GATA2 (IntAct/BioGRID) [PMID 35140242]; GATAD1 (BioGRID) [PMID 24981860, 26841866]; GATAD2A (BioGRID) [PMID 24981860]; GATAD2B (BioGRID) [PMID 24981860]; GRIN2C (IntAct) [PMID 32814053]; H2AC4 (BioGRID) [PMID 27248496]; H2AC8 (BioGRID) [PMID 27248496]; H2AZ1 (BioGRID) [PMID 35271311]; H3C1 (IntAct/BioGRID) [PMID 29568061]; H3C10 (IntAct/BioGRID) [PMID 29568061]; H3C11 (IntAct/BioGRID) [PMID 29568061]; H3C12 (IntAct/BioGRID) [PMID 29568061]; H3C2 (IntAct/BioGRID) [PMID 29568061]; H3C3 (IntAct/BioGRID) [PMID 29568061].
BRMS1L interacts with H3C4 (IntAct/BioGRID) [PMID 29568061]; H3C6 (IntAct/BioGRID) [PMID 29568061]; H3C7 (IntAct/BioGRID) [PMID 29568061]; H3C8 (IntAct/BioGRID) [PMID 29568061]; H4C1 (BioGRID) [PMID 27248496, 30804502]; H4C11 (BioGRID) [PMID 27248496, 30804502]; H4C12 (BioGRID) [PMID 27248496, 30804502]; H4C13 (BioGRID) [PMID 27248496, 30804502]; H4C14 (BioGRID) [PMID 27248496, 30804502]; H4C15 (BioGRID) [PMID 27248496, 30804502]; H4C16 (BioGRID) [PMID 27248496, 30804502]; H4C2 (BioGRID) [PMID 27248496, 30804502]; H4C3 (BioGRID) [PMID 27248496, 30804502]; H4C4 (BioGRID) [PMID 27248496, 30804502]; H4C5 (BioGRID) [PMID 27248496, 30804502]; H4C6 (BioGRID) [PMID 27248496, 30804502]; H4C8 (BioGRID) [PMID 27248496, 30804502]; H4C9 (BioGRID) [PMID 27248496, 30804502]; HAT1 (BioGRID) [PMID 24981860]; HBP1 (BioGRID) [PMID 29911972]; HDAC1 (IntAct/BioGRID/HPRD) [PMID 15451426, 23752268, 26496610, 26949739, 28514442, 33961781 and 2 more]; HDAC2 (IntAct/BioGRID/HPRD) [PMID 15451426, 24981860, 26949739]; HJURP (BioGRID) [PMID 24981860]; HMGXB4 (BioGRID) [PMID 24981860]; HNF1B (IntAct/BioGRID) [PMID 35140242].
BRMS1L interacts with HNF4A (BIND/IntAct/BioGRID) [PMID 14988562, 35140242]; HRAS (IntAct) [PMID 32814053]; ING1 (BioGRID/HPRD) [PMID 15451426, 33961781]; ING2 (IntAct/BioGRID) [PMID 16387653, 28514442, 33961781]; KDM1A (BioGRID) [PMID 34709266]; KLF10 (IntAct/BioGRID) [PMID 35140242]; KLF12 (IntAct/BioGRID) [PMID 35140242]; KLF15 (IntAct/BioGRID) [PMID 35140242]; KLF16 (IntAct/BioGRID) [PMID 35140242]; KLF3 (IntAct/BioGRID) [PMID 35140242]; KLF8 (IntAct/BioGRID) [PMID 35140242]; KLF9 (IntAct/BioGRID) [PMID 35140242]; LACC1 (IntAct/BioGRID) [PMID 26186194, 28514442, 33961781]; LHX3 (BioGRID) [PMID 33961781]; LIN37 (BioGRID) [PMID 24981860]; LIN52 (BioGRID) [PMID 24981860]; LIN9 (BioGRID) [PMID 24981860]; MAX (BioGRID) [PMID 33961781]; MBD2 (BioGRID) [PMID 24981860]; MBD3 (BioGRID) [PMID 24981860]; MCRS1 (IntAct/BioGRID) [PMID 32296183]; MID2 (IntAct/BioGRID) [PMID 25416956]; MTA1 (BioGRID) [PMID 24981860]; MTA2 (BioGRID) [PMID 24981860]; MTA3 (BioGRID) [PMID 24981860].
BRMS1L interacts with MTF2 (BioGRID) [PMID 24981860]; MXD1 (IntAct/BioGRID) [PMID 26186194, 28514442, 33961781]; MXD3 (IntAct/BioGRID) [PMID 28514442, 33961781]; MYBL2 (BioGRID) [PMID 24981860]; MYC (BioGRID) [PMID 35013218]; MYOD1 (IntAct/BioGRID) [PMID 35140242]; NFIC (IntAct/BioGRID) [PMID 35140242]; NFIX (IntAct/BioGRID) [PMID 35140242]; PAX2 (IntAct/BioGRID) [PMID 35140242]; PAX6 (IntAct/BioGRID) [PMID 35140242]; PAX7 (IntAct/BioGRID) [PMID 35140242]; PBX1 (IntAct/BioGRID) [PMID 32296183]; PBX2 (IntAct/BioGRID) [PMID 32296183]; PHF1 (BioGRID) [PMID 24981860]; PHF12 (BioGRID) [PMID 24981860]; PHF21B (IntAct/BioGRID) [PMID 24981860]; PHF23 (IntAct/BioGRID) [PMID 28514442, 33961781]; PWWP2A (BioGRID) [PMID 24981860]; RBBP4 (IntAct/BioGRID/HPRD) [PMID 15451426, 24981860, 33961781, 35271311]; RBBP7 (IntAct/BioGRID/HPRD) [PMID 15451426, 26186194, 27705803, 28514442, 33961781]; RBP1 (BioGRID/HPRD) [PMID 15451426]; RCOR1 (BioGRID) [PMID 34709266]; SAP130 (BioGRID) [PMID 24981860]; SAP30 (IntAct/BioGRID/HPRD) [PMID 15451426, 24981860, 26496610, 33961781]; SHPRH (BioGRID) [PMID 24981860].
BRMS1L interacts with SIN3A (BioGRID/HPRD) [PMID 15451426, 24981860]; SIN3B (BioGRID) [PMID 24981860]; SINHCAF (IntAct/BioGRID) [PMID 22865885, 28514442, 33961781]; SMARCA1 (BioGRID) [PMID 24981860]; SMARCA5 (BioGRID) [PMID 24981860]; SOX10 (IntAct/BioGRID) [PMID 35140242]; SOX2 (IntAct/BioGRID) [PMID 35140242]; SOX5 (IntAct/BioGRID) [PMID 35140242]; SOX6 (IntAct/BioGRID) [PMID 35140242]; SP7 (IntAct/BioGRID) [PMID 35140242]; SUDS3 (BioGRID) [PMID 24981860]; SULF2 (BioGRID) [PMID 33961781]; SUZ12 (BioGRID) [PMID 24981860]; TBXT (IntAct/BioGRID) [PMID 35140242]; TEX11 (IntAct/BioGRID) [PMID 32296183]; TGIF2 (BioGRID) [PMID 33961781]; TGIF2LX (BioGRID) [PMID 33961781]; TLX3 (IntAct/BioGRID) [PMID 35140242]; TULP3 (IntAct/BioGRID) [PMID 23414517]; TXLNA (IntAct/BioGRID) [PMID 32296183]; YY1 (IntAct/BioGRID) [PMID 35140242]; ZNF296 (BioGRID) [PMID 24981860]; ZNF512B (BioGRID) [PMID 24981860]; ZNF704 (IntAct/BioGRID) [PMID 28514442, 33961781].
BRMS1L is in a complex with ARID4A (IntAct/CORUM) [PMID 11238380, 14559996, 14681455, 16387653, 20142042, 24189169 and 1 more]; ARID4B (IntAct) [PMID 11238380, 14559996, 14681455, 20142042, 24189169, 33800128]; BRMS1 (IntAct/CORUM) [PMID 11238380, 14559996, 14681455, 16387653, 20142042, 24189169 and 1 more]; HDAC1 (IntAct/CORUM) [PMID 11238380, 14559996, 14681455, 16387653, 20142042, 24189169 and 1 more]; HDAC2 (IntAct/CORUM) [PMID 11238380, 14559996, 14681455, 16387653, 20142042, 24189169 and 1 more]; ING1 (IntAct) [PMID 11238380, 14559996, 14681455, 20142042, 24189169, 33800128]; ING2 (IntAct/CORUM) [PMID 11238380, 14559996, 14681455, 16387653, 20142042, 24189169 and 1 more]; OGT (IntAct) [PMID 11238380, 14559996, 14681455, 20142042, 24189169, 33800128]; RBBP4 (IntAct/CORUM) [PMID 11238380, 14559996, 14681455, 16387653, 20142042, 24189169 and 1 more]; RBBP7 (IntAct/CORUM) [PMID 11238380, 14559996, 14681455, 16387653, 20142042, 24189169 and 1 more]; SAP130 (IntAct/CORUM) [PMID 11238380, 14559996, 14681455, 16387653, 20142042, 24189169 and 1 more]; SAP30 (IntAct/CORUM) [PMID 11238380, 14559996, 14681455, 16387653, 20142042, 24189169 and 1 more]; SAP30L (IntAct) [PMID 11238380, 14559996, 14681455, 20142042, 24189169, 33800128]; SIN3A (IntAct/CORUM) [PMID 11238380, 14559996, 14681455, 16387653, 20142042, 24189169 and 1 more]; SIN3B (IntAct) [PMID 11238380, 14559996, 14681455, 20142042, 24189169, 33800128]; SINHCAF (IntAct) [PMID 11238380, 14559996, 14681455, 20142042, 24189169, 33800128]; SUDS3 (IntAct/CORUM) [PMID 11238380, 14559996, 14681455, 16387653, 20142042, 24189169 and 1 more]; TET1 (IntAct) [PMID 11238380, 14559996, 14681455, 20142042, 24189169, 33800128].